# CDK12

Organism: Homo sapiens
Source: miEAA, NPInter precursor

microRNAs (2):
hsa-mir-206, hsa-mir-122
